hsa-miR-224
Homo sapiens, miRecords validated targets

Validated targets (4):
- AP2M1 (adaptor related protein complex 2 subunit mu 1): PMID 20065103
- API5 (apoptosis inhibitor 5): PMID 18319255
- KLK1 (kallikrein 1): PMID 20180642
- KLK10 (kallikrein related peptidase 10): PMID 20354523
